# ZNF846 (zinc finger protein 846)

Organism: Homo sapiens
Source: ChEA3 tissue library, adipose
Content: genes co-expressed with the factor in samples of this tissue

Co-expressed genes (300):
ZNF852, TOR1AIP1, ABRAXAS1, ZNF569, ZNF530, ZNF197, MIER1, CANX, KRT17P5, PIWIL4, CCDC62, ZNF227, SLC4A1AP, ARPC4-TTLL3, DHX40P1, YWHABP2, ZIM2, EPX, MROH2B, RP11-1365D11.1, MAEL, ZNF420, RASAL1, PARN, RBM11,
LYLDT1, RP11-169K16.8, RP3-369A17.6, SPEM1, CTD-2026G22.1, RP5-874C20.8, WFDC9, C6orf118, MPO, RBAK-RBAKDN, TRPC3, NT5C3AP1, ZNF221, AC002985.3, RNF183, PYDC1, INMT-MINDY4, GYPA, ZNF250, TCN1, INTS8, GS1-124K5.2, CPSF4L, FIP1L1, ZNF461,
DNAJC24, THRAP3, CHURC1-FNTB, LY75-CD302, CATSPER3, APOBEC3H, MTM1, MTMR14, AIRE, GTPBP10, FBXO38, VWA2, AQP7P3, ZNF780B, ZNF225, ZSCAN20, ZNF143, TTC21B, SPICE1, SDCBP, GOLGA8K, FANCM, NLRP6, ZNF823, PTPN5,
ZHX1-C8orf76, TBATA, GPRASP3, NAE1, ZNF573, CD177, PHOSPHO2, HELQ, ADAMDEC1, PMF1-BGLAP, RIBC1, GAL3ST1, HEMK2, CFAP61, CEACAM5, RBM19, HSF2BP, SMIM5, RPL28, RPGR, TDRD3, CFAP65, SKOR1, NSMCE2, ZNF45,
ZNF559-ZNF177, SLC12A2, ZFP69, YBX3, TSLIG2, C8G, ZFP82, ABLIM2, CNOT10, RP11-578F21.6, FCN3, CXCL13, PRRG2, ZBTB49, ZNF567, TMIGD3, SHF, HCFC2, AMN1, GABRD, EFCAB13, NUP133, VPS50, WDR19, AC008074.1,
ZFP37, ABCB7, CCDC47, CAST, DNAAF11, MCM9, MDH1B, WNK3, VASP, ZNF18, CFAP20DC, FXYD6-FXYD2, KDM1B, USP25, TSKS, TRAPPC11, ZNF343, COP1, RPS16, ZNF670, RBAK, ZSWIM5, ZNF346, NAA16, SLC10A7,
ZNF223, ZNF502, IMPACT, ALDH3A1, ZNF222, TRAF3IP2, RMP64, TMEM87A, CEP70, S100A6, FSAF1, ELL3, LOC102724594, CCDC15, TERF2, GFRA3, TMEM40, IFT74, AP3B1, AC002310.11, ART5, RSPO2, CCNJ, SH2D4B, AK7,
FSD1L, CEP44, CATSPER2P1, THOC5, PRIMPOL, ZMYM1, DGKG, HAUS8, IL12RB2, SLC35A5, REPS2, ZNF619, MTCL3, EIF1, PHF20, USP48, MAT2B, KLHL28, LIPT2, PAPOLG, AC074141.1, SH2D2A, PRPH, PRDM5, SLC15A2,
RHOA, PEX1, PMS1, MOB1A, TRMT2B, VRK1, REEP3, DLGAP3, TMEM67, TDRD1, ZNF34, AGMO, SLC35D2, GALK2, CCDC163, SLC8A3, ZNF396, AC068533.7, SPAST, DCAF6, RIC1, RAP1A, SCLT1, TTF2, LEMD3,
ZNF283, RP11-468E2.4, ZNF833P, ANKRD26, THUMPD2, IGLV8-61, ZRANB3, CEP83, MORN1, MIER3, GNL3L, APOC3, TMEM59, PPFIA2, N4BP2, DYNC1I1, SETD4, STRN3, CTPS2, ZCWPW1, GMDS, MTA3, KANSL1L, RNMT, CFAP70,
AKAP8, HUS1, KIF5A, DZANK1, WASHC4, ZNF841, CTD-2583A14.10, ZNF780A, ATG2B, SAAL1, NUCKS1, LRRC34, NVL, CHD4, NUP107, WDR47, SCAPER, TARS3, JAK1, PRRG1, TENT2, SCNN1G, NAA50, MED17, METTL15,
CCNB1IP1, ALKAL2, DENND6A, SWSAP1, CFAP57, ANGPTL5, ZMYM6, MBD4, SLC25A12, KDM4C, ACAP2, MACROH2A1, WRN, SLF1, QNG1, IPMK, OIP5, TNNT3, OVGP1, DNAJC16, PSME1, CCDC171, ANGEL2, PAXIP1, ZNF622
